Organism: Sus scrofa
Source: Gene Ontology annotations
Aspect: biological process
Evidence codes: IEA electronic annotation

Genes annotated directly (3):
- AHR (aryl hydrocarbon receptor): involved in, IEA
- NR1I2 (nuclear receptor subfamily 1 group I member 2): involved in, IEA
- WNT5A (Wnt family member 5A): involved in, IEA

Further genes annotated to more specific terms (88):
- TLR10 (toll like receptor 10)
- IL1A (interleukin 1 alpha)
- SHPK (sedoheptulokinase)
- IRF5 (interferon regulatory factor 5)
- CCL27 (C-C motif chemokine ligand 27)
- ACOD1 (aconitate decarboxylase 1)
- TRAF6 (TNF receptor associated factor 6)
- NFKBIL1 (NFKB inhibitor like 1)
- ABCA1 (ATP binding cassette subfamily A member 1)
- MMP8 (matrix metallopeptidase 8)
- GSK3A (glycogen synthase kinase 3 alpha)
- MAPK14 (mitogen-activated protein kinase 14)
- NR1H4 (nuclear receptor subfamily 1 group H member 4)
- RARA (retinoic acid receptor alpha)
- CHMP5 (charged multivesicular body protein 5)
- TLR6 (toll like receptor 6)
- SBNO2 (strawberry notch homolog 2)
- TNIP2 (TNFAIP3 interacting protein 2)
- PLAA (phospholipase A2 activating protein)
- JUN (Jun proto-oncogene, AP-1 transcription factor subunit)
- SELENOS (selenoprotein S)
- MIR224 (microRNA mir-224)
- RHOA (ras homolog family member A)
- CTR9 (CTR9 homolog, Paf1/RNA polymerase II complex component)
- CD14 (CD14 molecule)
- IRAK2 (interleukin 1 receptor associated kinase 2)
- AXL (AXL receptor tyrosine kinase)
- NR1H3 (nuclear receptor subfamily 1 group H member 3)
- LOC110255300
- SERPINE1 (serpin family E member 1)
- NFKBIA (NFKB inhibitor alpha)
- CX3CR1 (C-X3-C motif chemokine receptor 1)
- GFI1 (growth factor independent 1 transcriptional repressor)
- NFKB1 (nuclear factor kappa B subunit 1)
- VIM (vimentin)
- MIR431
- MIR342 (microRNA mir-342)
- MALT1 (MALT1 paracaspase)
- NR1D1 (nuclear receptor subfamily 1 group D member 1)
- HMGB2 (high mobility group box 2)
- DAB2IP (DAB2 interacting protein)
- CD6 (CD6 molecule)
- NUGGC (nuclear GTPase, germinal center associated)
- IL1B (interleukin 1 beta)
- TNIP3 (TNFAIP3 interacting protein 3)
- RELA (RELA proto-oncogene, NF-kB subunit)
- TNFRSF1B (TNF receptor superfamily member 1B)
- LOC110258578
- CD180 (CD180 molecule)
- SCARB1 (scavenger receptor class B member 1)
- CACTIN (cactin, spliceosome C complex subunit)
- AKAP8 (A-kinase anchoring protein 8)
- TLR4 (toll like receptor 4)
- TRIM41 (tripartite motif containing 41)
- LDOC1 (LDOC1 regulator of NFKB signaling)
- TREM2 (triggering receptor expressed on myeloid cells 2)
- JAK2 (Janus kinase 2)
- CXCL13 (C-X-C motif chemokine ligand 13)
- IRAK4 (interleukin 1 receptor associated kinase 4)
- MEF2C (myocyte enhancer factor 2C)
- TLR1 (toll like receptor 1)
- STAP1 (signal transducing adaptor family member 1)
- CASP7 (caspase 7)
- PLSCR3 (phospholipid scramblase 3)
- PLCG2 (phospholipase C gamma 2)
- NFKBIZ (NFKB inhibitor zeta)
- HAVCR2 (hepatitis A virus cellular receptor 2)
- NFKBIB (NFKB inhibitor beta)
- TNIP1 (TNFAIP3 interacting protein 1)
- PLSCR4 (phospholipid scramblase 4)
- ADAM9 (ADAM metallopeptidase domain 9)
- AMCF-II (alveolar macrophage-derived chemotactic factor-II)
- TLR2 (toll like receptor 2)
- IL18 (interleukin 18)
- LOC100520680 (platelet factor 4)
- TNFAIP3 (TNF alpha induced protein 3)
- PPBP (pro-platelet basic protein)
- BPI (bactericidal permeability increasing protein)
- PTAFR (platelet activating factor receptor)
- CXCL8 (C-X-C motif chemokine ligand 8)
- IRAK1 (interleukin 1 receptor associated kinase 1)
- LY96 (lymphocyte antigen 96)
- XBP1 (X-box binding protein 1)
- PABPN1 (poly(A) binding protein nuclear 1)
- LBP (lipopolysaccharide binding protein)
- IL10 (interleukin 10)
- TNFRSF1A (TNF receptor superfamily member 1A)
- PPM1E (protein phosphatase, Mg2+/Mn2+ dependent 1E)

GO term: cellular response to molecule of bacterial origin
Any process that results in a change in state or activity of a cell (in terms of movement, secretion, enzyme production, gene expression, etc.) as a result of a stimulus by molecules of bacterial origin such as peptides derived from bacterial flagellin.
Identifier: GO:0071219
Synonyms: cellular response to bacteria associated molecule; cellular response to bacterial associated molecule; cellular response to bacterium associated molecule
Parent terms: is a response to molecule of bacterial origin; is a cellular response to biotic stimulus
Child terms with annotated genes: cellular response to bacterial lipoprotein (3); cellular response to lipopolysaccharide (85); cellular response to lipoteichoic acid (3); cellular response to peptidoglycan (3)
